# triglyceride catabolic process

Organism: Arabidopsis thaliana
Source: Gene Ontology annotations
Aspect: biological process
Evidence codes: IDA direct assay; IMP mutant phenotype

The chemical reactions and pathways resulting in the breakdown of a triglyceride, any triester of glycerol.

Genes annotated directly (2):
- SDP1 (Patatin-like phospholipase family protein): acts upstream of or within, IMP PMID:16473965 | involved in, IMP PMID:23686420
- AT2G31690 (alpha/beta-Hydrolases superfamily protein): acts upstream of or within, IDA PMID:17259290

Identifier: GO:0019433
Synonyms: triacylglycerol catabolic process; triacylglycerol catabolism; triglyceride breakdown; triglyceride catabolism; triglyceride degradation
Parent terms: is a triglyceride metabolic process; is a acylglycerol catabolic process
